Regulator: mmu-miR-144-3p
Species: Mus musculus
Database: RegNetwork

Targets (902):
1110004F10Rik 1700008O03Rik 2410004B18Rik 2700049A03Rik 4930519F16Rik 4930579G24Rik 6030498E09Rik Abca1 Abcc5 Abhd17b Abhd17c Abi1 Abi2 Abtb2 Acbd3 Acbd5 Ackr3 Acsl4 Adam21 Adam23 Adamts15 Adamts17 Adamts19 Adamtsl3 Adgrl3
Adm Aebp2 Afdn Aff4 Agap1 Agfg1 Ahcy Ahdc1 Ajap1 Aldh1a2 Aldh1a3 Als2 Amotl1 Ank2 Ankib1 Ankrd11 Ankrd12 Ankrd17 Ankrd40 Antxr2 Anxa2 Anxa3 Ap3s1 Ap4b1 Apc
Aplp2 App Appbp2 Arfgef1 Arfgef2 Arg2 Arhgap26 Arhgef3 Arid1a Arid2 Arid4b Arih1 Arrdc3 Asap2 Asb11 Asb5 Ash1l Asic1 Aspn Atg101 Atoh1 Atp13a5 Atp1b1 Atp1b2 Atp2b1
Atp2b2 Atp5mc2 Atp6v1c1 Atpaf1 Atrx Atxn1 Atxn1l AU019823 Awat2 B230219D22Rik Bach2 Baz2b Bbc3 Bbx BC017647 BC057022 Bcl11a Bcl2l11 Bclaf3 Bend3 Bex3 Bicd2 Bmpr1b Bri3 Brpf1
Brsk2 Brwd3 Btbd3 Bzw1 Ca10 Cacna1d Cacna2d1 Cacnb2 Cadm1 Cadm2 Calcrl Camsap2 Camta1 Capza1 Cask Cav2 Cav3 Cbfa2t2 Cbx4 Ccdc85a Ccdc88a Ccl7 Ccne2 Ccng2 Ccnj
Ccnk Cct2 Cd28 Cdc14a Cdc14b Cdc42ep3 Cdh11 Cdh2 Cdh20 Cdh5 Cdk19 Cdk4 Cdk8 Cdyl Cebpa Cebpzos Celf2 Cep135 Cep15 Cep170 Cep192 Cep350 Cep43 Cftr Chn2
Chst11 Chst12 Chtop Clk4 Clybl Cntn4 Col10a1 Col12a1 Col8a1 Cox7b2 Cpeb1 Cpeb2 Cpeb3 Cpsf4l Creb1 Crebrf Crebzf Crem Crmp1 Csnk1g3 Ctbp2 Ctcf Ctdspl2 Cttnbp2 Cttnbp2nl
Cul4b Cul5 Cxcl12 Cxxc4 Cxxc5 Cyb5b Cyth3 D5Ertd579e Dact3 Dazl Dcaf7 Dcbld2 Dctn6 Dcun1d3 Dcun1d4 Dda1 Ddit3 Dedd Dennd2b Depdc1b Dgcr2 Dgki Dip2b Dipk2a Dis3
Dlc1 Dlg5 Dmc1 Dmd Dmrt3 Dnajc2 Dnmt3a Dock3 Dok2 Dr1 Dstyk Dtna Dtwd1 Dus2 Dusp1 Dynlt2b Dyrk1a E2f8 Ebf1 Ece1 Eda Edar Edem1 Eea1 Eed
Efemp1 Efna2 Ehmt1 Eid2 Eif4a2 Eif4g2 Eif5 Eif5a2 Elavl2 Elf5 Ell2 Elmo2 Emp1 Emp2 Enox2 Enpp6 Epb41 Epc1 Epn2 Erbin Erg Esam Esco1 Esrp1 Esrrg
Ets1 Etv1 Etv5 Eya1 Ezh2 F13a1 Fa2h Fam168a Fam193b Fam220a Fam234b Fam76b Fam98a Fastk Fat4 Fbn2 Fbxl14 Fbxl19 Fbxl3 Fbxo32 Fbxw11 Fbxw7 Fga Fgf1 Fgf16
Filip1l Flrt2 Flrt3 Fmn2 Fmr1 Fndc3a Fos Fosb Foxg1 Foxm1 Foxo1 Frs2 Fryl Fst Fubp3 Fut9 Fzd6 Gabra6 Gabrb2 Gad1 Galnt12 Galnt3 Garnl3 Gata2 Gata3
Gbe1 Gcnt2 Gcnt3 Gdf10 Gdi2 Ghr Gja1 Glcci1 Gmfb Gnas Gnb1 Gnpda2 Golga4 Golim4 Golm2 Gpm6b Gpr85 Greb1l Grm5 Gse1 Gsk3b Gspt1 Gxylt1 H2bc8 H3f3a
Hapln1 Has1 Has2 Hat1 Hccs Hdac2 Hdac3 Hdac9 Hdgfl3 Hdhd2 Herc2 Herpud1 Hey2 Hif1a Hmgb1 Hnf1b Hnrnpab Hnrnpf Hnrnph2 Hnrnpll Hnrnpu Hoxa10 Hoxa5 Hs2st1 Hsf2
Htr2c Htra3 Hvcn1 Hycc2 Id4 Idh2 Iffo2 Iigp1 Impact Ing3 Ino80d Ipo8 Irs1 Isoc1 Itga8 Itih5 Itsn2 Jdp2 Kalrn Kat6a Kat6b Katnbl1 Kbtbd2 Kbtbd8 Kcmf1
Kcna1 Kcnab1 Kcnc4 Kcnd2 Kcnmb2 Kctd10 Kdm3a Kdm6b Kdm7a Khdc4 Khdrbs2 Khdrbs3 Kif18a Kif1b Kif21a Kif2a Kir3dl1 Kitl Klf6 Klhl32 Kpna1 Kpna3 Kpna6 Krt33a Kti12
Lcor Lcorl Lgr4 Lhx2 Lifr Limch1 Lin7c Lingo2 Lmbrd1 Lmtk2 Lratd1 Lrch2 Lrig2 Lrp1b Lrrn1 Lrrtm2 Lsamp Lsm14a Macf1 Mafk Magee1 Magi1 Magi2 Mak Man1a2
Man1c1 Map3k13 Map3k4 Map3k8 Map7d1 Mapk6 Mapk8 Marcks Marcksl1 Mark1 Mbnl1 Mbnl2 Mbtd1 Mcf2 Mcf2l Mcts1 Med12l Med13 Med14 Mef2a Megf11 Megf9 Meis1 Meis2 Met
Mettl23 Mex3b Mfap5 Mgrn1 Mlec Mmp15 Mmp16 Mnx1 Mob4 Morn4 Moxd1 Mrgbp Msi2 Msx1 Mtfr1l Mtmr2 Mtor Mtpn Mtss2 Myb Mycl Mycn Myo1e Myo5a Myo9a
Myt1 Naa30 Naca Nacc1 Nacc2 Ncoa7 Ncs1 Ndrg4 Neto2 Neurl1b Neurod1 Neurod2 Nfe2l2 Nfia Nid2 Nin Nkiras1 Nlk Nln Nlrp14 Nog Nova1 Nptx1 Nr1d2 Nr2f2
Nr3c1 Nr3c2 Nr6a1 Nrk Nrp2 Nsd1 Ntf3 Numbl Nup37 Nxph1 Odz3 Onecut2 Otud4 Otud7a Pacc1 Pafah1b1 Paip1 Pak4 Pak5 Pakap Pank1 Papolg Pappa Pappa2 Parn
Pax3 Pcdh10 Pcdh18 Pdcl Pde3b Pde4a Pde7b Pds5b Pdzd11 Pex11b Pex7 Pfkfb2 Phf20l1 Phf3 Phf6 Phlda1 Phtf2 Pi4k2b Pias2 Pigh Pik3c2a Pip4p2 Pja2 Pknox1 Pla2g4a
Plat Pld5 Plekha1 Plxnc1 Pnrc1 Pou3f3 Pparg Ppfia1 Ppfia4 Ppig Ppp1r13b Ppp1r17 Ppp2r2a Ppp2r5e Ppp3r1 Pptc7 Prdm16 Prdm2 Prex2 Prickle1 Primpol Prkaa1 Prok2 Proser1 Pten
Ptgfrn Ptgs2 Pthlh Ptp4a1 Ptpn12 Ptpn9 Ptprc Ptprd Ptprj Ptx3 Pum1 Pum2 Pura Purg Qki Rab1 Rab14 Rab28 Rab30 Rab32 Rab5a Rac1 Rad54l2 Rai14 Ralgps1
Ranbp9 Rap1b Rap2b Rap2c Rapgef2 Rarb Rasa1 Rb1 Rbbp7 Rbl2 Rbm25 Rbm27 Rbm33 Rbm47 Rc3h2 Rcor3 Rev3l Rfx3 Rfx4 Rfx7 Rgma Rgs17 Rhobtb1 Rin2 Rlf
Rmdn2 Rnf111 Rnf139 Rnf180 Rnf19b Rnf38 Rnf44 Rnpc3 Ro60 Robo2 Rock1 Rpgrip1l Rreb1 Rsbn1l Rsf1 Rspo1 Rspo2 Rundc3b Runx1 Rxrb Sacm1l Sall1 Samsn1 Sap30l Sar1a
Scamp1 Scn1a Scn4a Scn8a Sco1 Sec24a Sec24b Sec31a Sel1l Selenoi Sema6a Sema6d Senp7 Serpinb5 Setd5 Sfrp1 Sgpp1 Sh2d1a Sh3tc2 She Shisa6 Sik2 Sin3a Sinhcaf Skil
Skor1 Slain2 Slc12a2 Slc16a12 Slc1a1 Slc20a2 Slc23a2 Slc25a3 Slc25a36 Slc35f1 Slc38a2 Slc39a10 Slc4a4 Slc5a7 Slc6a17 Slc7a11 Slco3a1 Slf2 Slit3 Slitrk4 Slmap Smad4 Smap1 Smarca1 Smarca2
Smarca4 Smoc1 Smpd3 Snai1 Snap91 Snn Sobp Socs5 Socs7 Son Sorcs3 Sos1 Sos2 Sowaha Sox6 Sp4 Spaca9 Sparcl1 Spata2 Spink12 Spop Sptbn1 Spty2d1 Srek1 Srf
Srr Srsf10 Ss18 Ssb Ssx2ip St18 St6galnac3 Stag1 Stard13 Stard8 Stat6 Stc1 Stim2 Stxbp5 Stxbp5l Sucla2 Sult4a1 Sumo3 Sval3 Syncrip Sypl1 Tab2 Tab3 Tafa1 Tal1
Tanc1 Tanc2 Tatdn1 Tbc1d12 Tbl1xr1 Tbp Tbx1 Tbx18 Tbx2 Tc2n Tceal5 Tcf4 Tec Tek Tent4b Tent5b Tent5c Terb1 Tet2 Tet3 Tfap4 Tfrc Tgfbr1 Tgif1 Tgif2
Tgm3 Thap1 Tia1 Timm8a1 Timp3 Tjp1 Tm9sf3 Tmbim6 Tmed11 Tmed5 Tmem161b Tmem167b Tmem50a Tmem65 Tmtc4 Tnfsf11 Tnrc6a Tnrc6b Tob1 Togaram1 Top1 Tox Trappc8 Trib1 Trim2
Trim44 Trim71 Triml1 Trp53inp1 Trp53inp2 Trpc7 Tsc22d2 Tshz3 Tspan12 Tspan3 Tspan5 Tspan8 Ttbk2 Ttn Tulp4 Tut4 Uba2 Ube2a Ube2d1 Ube2d2a Ube2d3 Ube2e3 Ube2g1 Ubn2 Ubp1
Ubr3 Ubr5 Ubr7 Uchl3 Uchl4 Unc45a Unc5a Unc5c Unc79 Uqcc1 Usp11 Usp16 Usp24 Usp37 Usp38 Usp42 Usp47 Utp18 Vcam1 Vcan Vkorc1l1 Vldlr Vps25 Vps37b Vps4b
Washc3 Washc4 Wdr7 Wee1 Wfdc3 Wif1 Wipi2 Wnk1 Wsb1 Wtap Ylpm1 Ypel2 Ythdf3 Ywhaz Zbed4 Zbtb18 Zbtb21 Zbtb34 Zbtb7a Zbtb7c Zc3h11a Zc3hav1l Zcchc2 Zdhhc17 Zdhhc21
Zeb1 Zeb2 Zfa-ps Zfand3 Zfhx3 Zfhx4 Zfp148 Zfp207 Zfp362 Zfp36l2 Zfp462 Zfp474 Zfp652 Zfp704 Zfp711 Zfp746 Zfp777 Zfp800 Zfp827 Zfp868 Zfp939 Zfx Zkscan1 Znrf3 Zranb2
Zswim5 Zswim6
